Gene list: transcriptase
Organism: Homo sapiens
Source: Harmonizome dataset GeneRIF Biological Term Annotations
Set type: biological term
Association: gene-biological term associations from literature-supported statements describing functions of genes
Measurement: association by literature curation

Genes (80):
- ABO (ABO, alpha 1-3-N-acetylgalactosaminyltransferase and alpha 1-3-galactosyltransferase)
- ACD (ACD shelterin complex subunit and telomerase recruitment factor)
- AKAP1 (A-kinase anchoring protein 1)
- AKT1 (AKT serine/threonine kinase 1)
- ALK (ALK receptor tyrosine kinase)
- APOBEC3G (apolipoprotein B mRNA editing enzyme catalytic subunit 3G)
- B4GALNT1 (beta-1,4-N-acetyl-galactosaminyltransferase 1)
- BDNF (brain derived neurotrophic factor)
- BIRC5 (baculoviral IAP repeat containing 5)
- BRCA1 (BRCA1 DNA repair associated)
- CCND1 (cyclin D1)
- CDKN1A (cyclin dependent kinase inhibitor 1A)
- CDKN2A (cyclin dependent kinase inhibitor 2A)
- CHM (CHM Rab escort protein)
- CLCA2 (chloride channel accessory 2)
- CLPTM1L (CLPTM1 like)
- COL1A2 (collagen type I alpha 2 chain)
- CRTC1 (CREB regulated transcription coactivator 1)
- CTCF (CCCTC-binding factor)
- CTNNB1 (catenin beta 1)
- DDIT4L (DNA damage inducible transcript 4 like)
- DKC1 (dyskerin pseudouridine synthase 1)
- ELAVL1 (ELAV like RNA binding protein 1)
- EML4 (EMAP like 4)
- ETS2 (ETS proto-oncogene 2, transcription factor)
- GUCY2C (guanylate cyclase 2C)
- HDAC1 (histone deacetylase 1)
- HLA-A (major histocompatibility complex, class I, A)
- HLA-B (major histocompatibility complex, class I, B)
- HNRNPA2B1 (heterogeneous nuclear ribonucleoprotein A2/B1)
- HSPA5 (heat shock protein family A (Hsp70) member 5)
- HSPB6 (heat shock protein family B (small) member 6)
- KDR (kinase insert domain receptor)
- KLK3 (kallikrein related peptidase 3)
- LAMTOR5 (late endosomal/lysosomal adaptor, MAPK and MTOR activator 5)
- LGALS3BP (galectin 3 binding protein)
- MAML2 (mastermind like transcriptional coactivator 2)
- MCPH1 (microcephalin 1)
- MIR21 (microRNA 21)
- MKI67 (marker of proliferation Ki-67)
- MMP1 (matrix metallopeptidase 1)
- MMP8 (matrix metallopeptidase 8)
- MT-ND2 (mitochondrially encoded NADH dehydrogenase 2)
- MT1G (metallothionein 1G)
- MTOR (mechanistic target of rapamycin kinase)
- MYC (MYC proto-oncogene, bHLH transcription factor)
- NAB2 (NGFI-A binding protein 2)
- NEWENTRY
- NMI (N-myc and STAT interactor)
- NPM2 (nucleophosmin/nucleoplasmin 2)
- NR5A2 (nuclear receptor subfamily 5 group A member 2)
- PIK3CA (phosphatidylinositol-4,5-bisphosphate 3-kinase catalytic subunit alpha)
- POLG (DNA polymerase gamma, catalytic subunit)
- RAB9A (RAB9A, member RAS oncogene family)
- RELA (RELA proto-oncogene, NF-kB subunit)
- RTEL1 (regulator of telomere elongation helicase 1)
- SAMHD1 (SAM and HD domain containing deoxynucleoside triphosphate triphosphohydrolase 1)
- SF3B1 (splicing factor 3b subunit 1)
- SHH (sonic hedgehog signaling molecule)
- SLC25A37 (solute carrier family 25 member 37)
- SLCO1A2 (solute carrier organic anion transporter family member 1A2)
- SLCO1B1 (solute carrier organic anion transporter family member 1B1)
- SLCO1B3 (solute carrier organic anion transporter family member 1B3)
- SMAD3 (SMAD family member 3)
- SP1 (Sp1 transcription factor)
- SP3 (Sp3 transcription factor)
- STAT3 (signal transducer and activator of transcription 3)
- STAT6 (signal transducer and activator of transcription 6)
- STUB1 (STIP1 homology and U-box containing protein 1)
- TEP1 (telomerase associated protein 1)
- TERC (telomerase RNA component)
- TERT (telomerase reverse transcriptase)
- TOP1 (DNA topoisomerase I)
- TP53 (tumor protein p53)
- TP63 (tumor protein p63)
- VEGFA (vascular endothelial growth factor A)
- WRN (WRN RecQ like helicase)
- WT1 (WT1 transcription factor)
- XRCC5 (X-ray repair cross complementing 5)
- XRCC6 (X-ray repair cross complementing 6)
